# mitochondrial respiratory chain complex I assembly

Organism: Candida parapsilosis CDC317
Source: Gene Ontology annotations
Aspect: biological process
Evidence codes: IEA electronic annotation

The aggregation, arrangement and bonding together of a set of components to form mitochondrial respiratory chain complex I.

Genes annotated directly (3):
- CPAR2_303160 (uncharacterized protein): acts upstream of or within, IEA
- CPAR2_800380 (uncharacterized protein): acts upstream of or within, IEA
- CPAR2_405070 (uncharacterized protein): acts upstream of or within, IEA

Identifier: GO:0032981
Synonyms: mitochondrial complex I assembly; mitochondrial NADH dehydrogenase complex (ubiquinone) assembly
Parent terms: is a NADH dehydrogenase complex assembly; is a mitochondrial respiratory chain complex assembly
